# skin squamous cell carcinoma

Organism: Mus musculus
Source: Alliance of Genome Resources disease annotations
Evidence codes: IEA electronic annotation; TAS traceable author statement

A skin carcinoma that has material basis in squamous cells.

Associated genes (4):
- Fyn (Fyn proto-oncogene, Src family tyrosine kinase): implicated, TAS (Tg(KRT14-Fyn*)aJsey) PMID:19934324
- Ddx5 (DEAD box helicase 5): marker via orthology, IEA based on DDX5 (Hsa)
- Knstrn (kinetochore-localized astrin/SPAG5 binding): implicated via orthology, IEA based on KNSTRN (Hsa)
- Ctcf (CCCTC-binding factor): implicated via orthology, IEA based on CTCF (Hsa)

Further genes annotated to more specific terms (3):
Nlrp1a, Nlrp1b, Tgfbr1

Identifier: DOID:3151
Synonyms: cutaneous squamous cell carcinoma; epidermoid skin carcinoma; spinous cell carcinoma; squamous cell carcinoma of skin
Parent terms: is a squamous cell carcinoma; is a skin carcinoma
Child terms with annotated genes: keratoacanthoma (3)
